Disease: craniosynostosis 4
Species: Rattus norvegicus
Database: Alliance of Genome Resources disease annotations
Description: A craniosynostosis that has material basis in heterozygous mutation in the ERF gene on chromosome 19q13.
Identifier: DOID:0061012
Synonyms: CRS4
Parent terms: is a autosomal dominant disease; is a craniosynostosis
Evidence codes: IEA electronic annotation

Associated genes (1):
- Erf (Ets2 repressor factor): implicated via orthology, IEA based on ERF (Hsa)
